Organism: Mus musculus
Source: miEAA, GO Annotations indirect mature

microRNAs (7):
mmu-miR-3098-3p, mmu-miR-1904, mmu-miR-544-3p, mmu-miR-145a-5p, mmu-miR-143-3p, mmu-miR-712-5p, mmu-miR-741-3p

microRNA set: chemosensory behavior (GO:0007635)
